Organism: Mus musculus
Source: miEAA, miRWalk GO mature

microRNAs (1):
mmu-miR-196a-5p

microRNA set: GO0003906 dna apurinic or apyrimidinic site lyase activity
